# V5R.pp

Organism: Caenorhabditis elegans
Source: WormBase anatomy annotations

post-embryonic cell of pedigree V5R.pp

Genes expressed here (1):
- ztf-6 (Zinc finger protein ztf-6): WBPaper00053268

Identifier: WBbt:0007469
Parent terms: is a post-embryonic cell
